Gene list: rnr2
Species: Homo sapiens
Database: Harmonizome dataset GeneRIF Biological Term Annotations
Description: RNA, ribosomal cluster 2. The genes encoding the rRNA components of the ribosome are organized as tandem rDNA repeating units, designated RNR1 through RNR5, in the p12 region of chromosomes 13, 14, 15, 21 and 22. Each rDNA unit encodes a 45S rRNA which serves as the precursor for an 18S, 5.8S and 28S rRNA. The number of rDNA repeating units varies between individuals and from chromosome to chromosome, although usually 30 to 40 repeats are found on each chromosome. This ribosomal repeating unit located on chromosome 14 is not currently annotated on the reference genome. [provided by RefSeq, Mar 2009] (NCBI Entrez Gene Database, 6053)
Set type: biological term
Association: gene-biological term associations from literature-supported statements describing functions of genes
Measurement: association by literature curation

Genes (2):
RRM2 CDKN1A
